Organism: Homo sapiens
Source: Orphanet rare diseases and associated genes

Associated genes (1):
- TYR (tyrosinase): disease-causing germline mutation(s) (loss of function), PMID:20301345

Disease: Temperature-sensitive oculocutaneous albinism type 1
An extremely rare form of oculocutaneous albinism type 1 characterized by temperature sensitive hair pigmentation leading to dark hair on the hands, feet, legs, arms and chest (cooler body areas) and white or pale yellow hair on the scalp, axilla and pubic area (warmer body areas). Nystagmus and reduced visual acuity are also noted.
Identifier: ORPHA:352737
Parent terms: is a Oculocutaneous albinism type 1
